Organism: Homo sapiens
Source: Enrichr library BioPlex 2017
Set type: proteins that physically interact with the named protein or belong to its complex
Resource: http://bioplex.hms.harvard.edu/

Genes (12):
- NFAM1 (NFAT activating protein with ITAM motif 1)
- GPX7 (glutathione peroxidase 7)
- DNAJC2 (DnaJ heat shock protein family (Hsp40) member C2)
- DEFA5 (defensin alpha 5)
- XAGE1A (X antigen family member 1A)
- CYB5A (cytochrome b5 type A)
- RELL2 (RELT like 2)
- SNRNP27 (small nuclear ribonucleoprotein U4/U6.U5 subunit 27)
- GMFG (glia maturation factor gamma)
- ASIC4 (acid sensing ion channel subunit family member 4)
- TRIM35 (tripartite motif containing 35)
- SET (SET nuclear proto-oncogene)

Gene list: HSPA14
